Organism: Homo sapiens
Source: Gene Ontology annotations
Aspect: biological process
Evidence codes: IMP mutant phenotype; ISS sequence or structural similarity; NAS non-traceable author statement

Genes annotated directly (3):
- DUSP3 (dual specificity phosphatase 3): involved in, IMP (part of cellular response to epidermal growth factor stimulus) PMID:28759036
- ELANE (elastase, neutrophil expressed): involved in, NAS PMID:15140022
- PTPN2 (protein tyrosine phosphatase non-receptor type 2): involved in, ISS

Further genes annotated to more specific terms (37):
CORO1B, AIF1, ROBO3, KLRK1, C5AR2, MIR15A, MIF, DPP4, SLAMF8, MIR34A, SEMA5A, NBL1, ROBO1, MIR424, DDT, NOTCH1, PADI2, STAP1, GSTP1, PTPRO, C5, TNFAIP6, SLIT1, THBS1, CCL2,
HRG, DUSP1, CXCL13, MIR16-1, RIN3, ANGPT2, GREM1, MIR149, MIR223, SLIT2, CCN3, ROBO2

GO term: negative regulation of chemotaxis
Any process that stops, prevents, or reduces the frequency, rate or extent of the directed movement of a motile cell or organism in response to a specific chemical concentration gradient.
Identifier: GO:0050922
Synonyms: down regulation of chemotaxis; down-regulation of chemotaxis; downregulation of chemotaxis
Parent terms: is a negative regulation of response to external stimulus; is a negative regulation of locomotion; is a regulation of chemotaxis
Regulates: negatively regulates chemotaxis
Child terms with annotated genes: negative regulation of leukocyte chemotaxis (18); negative regulation of axon extension involved in axon guidance (2); negative regulation of negative chemotaxis (3); negative regulation of positive chemotaxis (1); negative regulation of smooth muscle cell chemotaxis (5); negative regulation of axon guidance (2); negative regulation of cell chemotaxis to fibroblast growth factor (5); negative regulation of endothelial cell chemotaxis (7)
